Transcription factor: ONECUT3 (one cut homeobox 3)
Species: Homo sapiens
Database: ChEA3 tissue library, ovary
Content: genes co-expressed with the factor in samples of this tissue

Co-expressed genes (300):
CNR2, CFAP54, LST1, CACNA1A, TRIM22, ST8SIA1, FTO, CFAP97D1, SLC38A6, AC110926.4, OR4A17P, ZNF554, RP11-44M6.3, RP4-785G19.2, LL22NC03-30E12.11, TCF7, FNIP2, MARCKSL1P2, RP11-413E6.2, TMEM212, AL023806.1, TMCO5B, ZNF347, ATAD3C, AC007040.11,
CBFA2T2, SULT1B1, USHBP1, RP11-72M10.7, SBK1, SHISA9, BTBD7P1, C4orf36, PAQR7, RP11-354K4.1, CHST5, CFLAR, CD300E, NAV3, TBR1, FLI1, CA5A, KCNJ5, TRMT112P4, ACSBG1, KCNJ2, RP11-1023L17.2, TCF21, DNASE1, SLC4A1,
MTMR12, RPL34P17, SPP2, AF228730.13, NEDD4, ZNF70, CD180, RAD17P2, KBTBD11-OT1, WTIP, GBP1P1, SLC35E3, MYCBPAP, NADK2, TEKT5, SH2D3A, PKNOX2, ZNHIT1P1, MORC4, RP11-749H20.3, ZNF141, XKR9, FAM227A, GRAMD4P3, E2F3P2,
AP1M1, GTF2IRD2, PPP5D1P, RAD51D, KCNJ3, RSKR, NLGN3, GABRA3, GABPB2, ORC4, HTN1, INO80C, RP11-286N22.8, TCTN1, ERCC4, ZSCAN5A, PARP15, KDM3A, SHOX, SPIB, GABRA2, HLA-V, GPM6A, CCR4, ZNF556,
SERINC4, SPATA12, ZNF302, AC063979.1, CHMP3, ZNF713, KLLN, PPP1R37, AGO2, TMEM45A, RP11-382N13.6, KPNA5, SSTR2, TYRO3, AIPL1, RRP7BP, MUC6, L3MBTL1, SLC25A48, TRPV3, SLC71A3P, PCDHB1, WDPCP, GGTLC1, RP1-99E18.2,
RILPL2, RARRES2P7, SLC25A16, SPIRE2, CH17-140K24.8, LLNLF-187D8.1, CSNK1E, ZNF674, MAP3K6, SCN2B, ZNF445, SAG, RPP14, GDPGP1, LRRC69, EFHD2, WHAMMP3, TMEM130, HEPACAM, SPACA9, KCNK10, ZNF793, PGBD4, MAPKAPK5, C3orf62,
CYSLTR1, TEKTL1, RPSAP48, PTCH2, TBC1D32, RP1-164L12.1, PTDSS1, RP11-629O4.1, HNRNPRP2, RNASE12, AC019109.1, RP11-266I3.1, PCSK7, CCDC13, TP73, DLEU1, MECOM, CROCCP3, MX2, LRRC74B, MAGI2, CACNG8, MLLT3, IGSF9, HRNR,
TMEM182, CD3G, GOLGA2P10, DSC2, MEIS2, COL28A1, LRTOMT, LDHAL6CP, NCALD, FLT1, CHRNA7, MAN1C1, LAIR1, RAB12, BORCS8, CACNA1D, MTCO1P1, RBM47, ZNF19, SLC4A5, ABCC9, ACSF3, FAM241A, ZNF665, POLR3D,
TRIM72, CCT6A, CRYBB2P1, PSG2, UNGP1, PRRG3, SNX29P1, WNT9B, NPFFR1, HSP90AA2P, TMEM213, ANO9, TRIM52, FAM170B, Z97634.3, AC073065.3, HERC2P5, MSH5, CD28, RP11-617J18.1, SEPTIN7P2, PLXDC1, TMEM266, ASPA, KRTAP13-1,
ANK2, RPL32P3, DRC11, AP000347.2, OR51F3P, HEMK1, CELF4, FES, LRRC2, RPL7P41, ABR, ZNF8, WASH6P, GRPEL2P3, NANOGP9, SLC25A45, TBCK, FKBP4P8, SCART1, RP11-38O23.4, CDHR4, OCIAD1, MPHOSPH9, SGSM1, MAPK15,
SNRPGP16, RP11-47I22.4, PRR23C, CEP43, OPA3, SCD5, BGLAP, PPM1M, SPIN2A, CTD-2410N18.5, PSPN, ZNF101, ANKDD1A, LYPD5, SCGB3A2, CACNA1B, KRT18P31, FSD2, RP11-1299A16.1, RP11-56P9.5, RP11-293D9.2, RP11-55C6.1, CUL9, ZNF726, FNBP4,
KCNJ15, ZNF587, APOBEC3C, ZNF549, ZC3H11D, PLA2G4C, ZNF670-ZNF695, ZYXP1, PPM1N, PLXNA3, GEMIN6, OPRD1, KRTAP13-6P, MRPS17P1, SLC37A2, CLDN20, CHST12, VEGFA, MDM4, RP11-363E6.1, DSG1, ODF2L, NPIPB4, NHLRC3, PLEKHA3
